Organism: Canis lupus familiaris
Source: Gene Ontology annotations
Aspect: biological process
Evidence codes: IEA electronic annotation; ISS sequence or structural similarity

Genes annotated directly (1):
- KIT (KIT proto-oncogene, receptor tyrosine kinase): involved in, ISS; IEA

GO term: melanocyte migration
The orderly movement of melanocytes from one site to another, often during the development of a multicellular organism. A melanocyte is a pigment cell derived from the neural crest. It contains melanin-filled pigment granules, which give a brown to black appearance.
Identifier: GO:0097324
Parent terms: is a epithelial cell migration
